atrophic gastritis
Caenorhabditis elegans, Alliance of Genome Resources disease annotations

GASTRITIS with atrophy of the GASTRIC MUCOSA, the GASTRIC PARIETAL CELLS, and the mucosal glands leading to ACHLORHYDRIA. Atrophic gastritis usually progresses from chronic gastritis.

Identifier: DOID:8929
Synonyms: gastric atrophy
Parent terms: is a gastritis
Evidence codes: IEA electronic annotation

Associated genes (4):
- nkb-1 (Sodium/potassium-transporting ATPase subunit beta-1): implicated via orthology, IEA based on ATP4B (Hsa)
- nkb-2 (Sodium/potassium-transporting ATPase subunit beta): implicated via orthology, IEA based on ATP4B (Hsa)
- nkb-3 (Sodium/potassium-transporting ATPase subunit beta;putative sodium/potassium-transporting ATPase subunit beta-3): implicated via orthology, IEA based on ATP4B (Hsa)
- ptp-2 (Tyrosine-protein phosphatase non-receptor type ptp-2): implicated via orthology, IEA based on PTPN11 (Hsa)
